positive regulation of single strand break repair
Mus musculus, Gene Ontology annotations

Any process that activates or increases the frequency, rate or extent of single strand break repair.

Identifier: GO:1903518
Synonyms: up regulation of single strand break repair; up-regulation of single strand break repair; upregulation of single strand break repair
Parent terms: is a positive regulation of DNA repair; is a regulation of single strand break repair
Regulates: positively regulates single strand break repair
Aspect: biological process
Evidence codes: IEA electronic annotation; ISO sequence orthology; ISS sequence or structural similarity

Genes annotated directly (1):
- Whr1 (winged helix repair factor 1): involved in, ISS; IEA; ISO
